regulation of neurotransmitter transport
Homo sapiens, Harmonizome dataset GO Biological Process Annotations 2023

Any process that modulates the frequency, rate or extent of the directed movement of a neurotransmitter into, out of or within a cell, or between cells, by means of some agent such as a transporter or pore. (Gene Ontology, GO_0051588)

Link: http://amigo.geneontology.org/amigo/term/GO_0051588
Set type: biological process
Association: gene-biological process associations from curated gene annotations
Measurement: association by literature curation

Genes (22):
CAMK2A CASK CHRNB4 CPLX1 CPLX2 CPLX3 CPLX4 DYSF FER1L4 FER1L5 FLOT1 FMR1 HCRT KCNMB4 MCTP1 MCTP2 MEF2C MYOF OTOF RIMS1 SNCAIP SYN1
